Organism: Homo sapiens
Source: Enrichr library GO Biological Process 2026
Set type: genes annotated to a Gene Ontology biological process
Resource: http://www.geneontology.org/

Genes (16):
- GATA4 (GATA binding protein 4)
- ENG (endoglin)
- CAMK2D (calcium/calmodulin dependent protein kinase II delta)
- NRG1 (neuregulin 1)
- ADRB2 (adrenoceptor beta 2)
- MDK (midkine)
- LTK (leukocyte receptor tyrosine kinase)
- GPR35 (G protein-coupled receptor 35)
- HAND2 (heart and neural crest derivatives expressed 2)
- ATP5IF1 (ATP synthase inhibitory factor subunit 1)
- NUPR1 (nuclear protein 1, transcriptional regulator)
- CAMK2A (calcium/calmodulin dependent protein kinase II alpha)
- ADRB1 (adrenoceptor beta 1)
- PPP1R10 (protein phosphatase 1 regulatory subunit 10)
- NKX2-5 (NK2 homeobox 5)
- BMPR1A (bone morphogenetic protein receptor type 1A)

Gene list: Regulation of Cardiac Muscle Cell Apoptotic Process (GO:0010665)
